GO term: regulation of macroautophagy
Species: Macaca mulatta
Database: Gene Ontology annotations
Description: Any process that modulates the frequency, rate or extent of macroautophagy.
Identifier: GO:0016241
Synonyms: regulation of starvation-induced autophagy
Parent terms: is a regulation of autophagy
Regulates: regulates macroautophagy
Child terms with annotated genes: positive regulation of macroautophagy (67); negative regulation of macroautophagy (25); regulation of reticulophagy (3); regulation of autophagosome maturation (15); regulation of mitophagy (31); regulation of xenophagy (4); regulation of lipophagy (2); regulation of aggrephagy (7)
Aspect: biological process
Evidence codes: IBA biological aspect of ancestor; IEA electronic annotation

Genes annotated directly (1):
- UBQLN2 (ubiquilin 2): involved in, IBA; IEA

Genes annotated directly: involved in, IEA (16):
- HDAC6 (histone deacetylase 6)
- ULK1 (unc-51 like autophagy activating kinase 1)
- TSC2 (TSC complex subunit 2)
- ATP13A2 (ATPase cation transporting 13A2)
- ATG14 (autophagy related 14)
- GBA1 (glucosylceramidase beta 1)
- PIK3C3 (phosphatidylinositol 3-kinase catalytic subunit type 3)
- VPS26B (VPS26, retromer complex component B)
- BECN1 (beclin 1)
- ATP6V0A1 (ATPase H+ transporting V0 subunit a1)
- PRKAA2 (protein kinase AMP-activated catalytic subunit alpha 2)
- FEZ1 (fasciculation and elongation protein zeta 1)
- MTMR8 (myotubularin related protein 8)
- PIK3R4 (phosphoinositide-3-kinase regulatory subunit 4)
- VPS26A (VPS26, retromer complex component A)
- PSMD14 (proteasome 26S subunit, non-ATPase 14)

Further genes annotated to more specific terms (99):
- MTOR (mechanistic target of rapamycin kinase)
- CDK5RAP3 (CDK5 regulatory subunit associated protein 3)
- SESN2 (sestrin 2)
- PRKN (parkin RBR E3 ubiquitin protein ligase)
- QSOX1 (quiescin sulfhydryl oxidase 1)
- PARL (presenilin associated rhomboid like)
- CHEK2 (checkpoint kinase 2)
- SESN1 (sestrin 1)
- VPS13C (vacuolar protein sorting 13 homolog C)
- FEZ2 (fasciculation and elongation protein zeta 2)
- SNX30 (sorting nexin family member 30)
- USP36 (ubiquitin specific peptidase 36)
- TOM1 (target of myb1 membrane trafficking protein)
- SLC25A4 (solute carrier family 25 member 4)
- STING1 (stimulator of interferon response cGAMP interactor 1)
- TMEM39A (transmembrane protein 39A)
- ADRB2 (adrenoceptor beta 2)
- CALCOCO2 (calcium binding and coiled-coil domain 2)
- PPTC7 (protein phosphatase targeting COQ7)
- IL4 (interleukin 4)
- RNF31 (ring finger protein 31)
- DELE1 (DAP3 binding cell death enhancer 1)
- VPS13D (vacuolar protein sorting 13 homolog D)
- UBE2A (ubiquitin conjugating enzyme E2 A)
- FBXO7 (F-box protein 7)
- WIPI1 (WD repeat domain, phosphoinositide interacting 1)
- C9orf72 (C9orf72-SMCR8 complex subunit)
- PIP4K2A (phosphatidylinositol-5-phosphate 4-kinase type 2 alpha)
- HUWE1 (HECT, UBA and WWE domain containing E3 ubiquitin protein ligase 1)
- RAB3GAP2 (RAB3 GTPase activating non-catalytic protein subunit 2)
- BNIP3L (BCL2 interacting protein 3 like)
- WDR45 (WD repeat domain 45)
- FYCO1 (FYVE and coiled-coil domain autophagy adaptor 1)
- SIRT1 (sirtuin 1)
- RALB (RAS like proto-oncogene B)
- CTTN (cortactin)
- WDR24 (WD repeat domain 24)
- VDAC1 (voltage dependent anion channel 1)
- TRIM13 (tripartite motif containing 13)
- PINK1 (PTEN induced kinase 1)
- PIP4K2B (phosphatidylinositol-5-phosphate 4-kinase type 2 beta)
- HSPB8 (heat shock protein family B (small) member 8)
- HTT (huntingtin)
- TECPR1 (tectonin beta-propeller repeat containing 1)
- SH3GLB1 (SH3 domain containing GRB2 like, endophilin B1)
- HK2 (hexokinase 2)
- PIP4K2C (phosphatidylinositol-5-phosphate 4-kinase type 2 gamma)
- LRSAM1 (leucine rich repeat and sterile alpha motif containing 1)
- UBQLN4 (ubiquilin 4)
- SMCR8 (SMCR8-C9orf72 complex subunit)
- HTRA2 (HtrA serine peptidase 2)
- MTM1 (myotubularin 1)
- FKBP8 (FKBP prolyl isomerase 8)
- ATG5 (autophagy related 5)
- TOMM7 (translocase of outer mitochondrial membrane 7)
- CERS1 (ceramide synthase 1)
- FBXW7 (F-box and WD repeat domain containing 7)
- ZDHHC19 (zinc finger DHHC-type palmitoyltransferase 19)
- MOAP1 (modulator of apoptosis 1)
- SEC22B (SEC22 homolog B, vesicle trafficking protein)
- SNX7 (sorting nexin 7)
- PHF23 (PHD finger protein 23)
- SREBF1 (sterol regulatory element binding transcription factor 1)
- TSPO (translocator protein)
- RUFY4 (RUN and FYVE domain containing 4)
- ATG12 (autophagy related 12)
- MUL1 (mitochondrial E3 ubiquitin protein ligase 1)
- LACRT (lacritin)
- AMBRA1 (autophagy and beclin 1 regulator 1)
- ATP5IF1 (ATP synthase inhibitory factor subunit 1)
- LRRK2 (leucine rich repeat kinase 2)
- KAT5 (lysine acetyltransferase 5)
- EGFR (epidermal growth factor receptor)
- UFL1 (UFM1 specific ligase 1)
- DNM1L (dynamin 1 like)
- EIF2AK1 (eukaryotic translation initiation factor 2 alpha kinase 1)
- OPTN (optineurin)
- LYPLA1 (lysophospholipase 1)
- TRIM32 (tripartite motif containing 32)
- TBC1D25 (TBC1 domain family member 25)
- DDRGK1 (DDRGK domain containing 1)
- FBXL4 (F-box and leucine rich repeat protein 4)
- WAC (WW domain containing adaptor with coiled-coil)
- USP33 (ubiquitin specific peptidase 33)
- SNX4 (sorting nexin 4)
- CLN3 (CLN3 lysosomal/endosomal transmembrane protein, battenin)
- USP30 (ubiquitin specific peptidase 30)
- GNAI3 (G protein subunit alpha i3)
- SNX18 (sorting nexin 18)
- TBK1 (TANK binding kinase 1)
- ATM (ATM serine/threonine kinase)
- SCFD1 (sec1 family domain containing 1)
- SESN3 (sestrin 3)
- RAB3GAP1 (RAB3 GTPase activating protein catalytic subunit 1)
- CLEC16A (C-type lectin domain containing 16A)
- ATG2A (autophagy related 2A)
- F7H478
- BAG3 (BAG cochaperone 3)
- MAP3K7 (mitogen-activated protein kinase kinase kinase 7)
